Organism: Mus musculus
Source: Enrichr library Allen Brain Atlas
Set type: genes expressed above or below the brain average in a brain structure
Resource: http://www.brain-map.org/

Up-regulated or higher (301):
Abcb10, Abcb4, Actn2, Adamts3, ADH1C, Adh4, Agbl5, Ahctf1, Ak7, Aldh4a1, Aldob, Aldoc, Amn1, Ankrd10, Ankrd39, Ap1s2, Hap1, Apoe, Arhgap5, Arl10, Arsk, Asb5, Asl, Aspn, Ate1,
Atp13a5, Axin2, Baiap3, Batf3, Bicd2, Bmf, Bmp4, Bnc2, Bpifb3, C17ORF80, C17ORF89, C1ORF189, C20ORF96, C2ORF40, C4ORF46, Ca9, Cachd1, Calb2, Caprin2, Casp8, Cbln2, Ccdc180, Ccdc39, Ccl28, Ccnl1,
Cd83, Cdh13, Cdhr4, Cfap100, Cfap65, Cftr, Chaf1b, Chsy1, Cldn7, Col11a1, Col15a1, Col16a1, Cr1l, Crebl2, Csrp3, Cubn, Cul7, Cxcl5, CYP2J2, Cyth4, D2hgdh, Dclre1b, Ddc, Ddx21, Dlec1,
Dmbx1, Dnai3, Doc2a, Dok2, Dop1b, Drc11, Dsg3, Dusp11, Dync2h1, Dync2li1, Dynlrb2, Dzip3, Ece2, Efhc1, Elp3, Elp4, Epha8, Fads2, Fam149a, Fam89a, Fbxo10, Fgfr3, Flnc, Flywch1, Foxf2,
Foxj1, Frmd4a, Frmpd2, Fxr2, Fxyd6, Gabrr1, Galnt6, Gap43, Gbp6, Gimap4, Gja1, Glra3, Got1l1, Gp1bb, Gpc5, Gpr171, Gpr35, Grm7, Gsto2, Ngb, H2ac15, Haus4, Hnf4g, Hoxb13, Icmt,
Ifit1, Ift81, Igsf10, Igsf5, Igsf8, Itih3, Kat8, Kbtbd2, Kcnn3, Kdm4c, KIAA1024L, Lamp3, Lcn9, Lctl, Lef1, Lfng, Lig4, Lims2, LOC100505767, LOC728392, LOC728763, Lrit2, Lrrc36, Lrrc43, Lrrc52,
Lss, Mab21l1, Mapk15, Mccc1, Med12l, Meig1, MGC50722, Mis18bp1, Mlf1, Mthfs, Mybph, Myo7a, Nap1l5, Ncr1, Ndrg2, Necap2, Nexn, Nipal3, Nipsnap1, Nmral1, Nol7, Nova1, Nprl3, Nr2f2, Nynrin,
Oat, Obi1, Odad1, Ogfod1, Onecut1, Oprl1, Oprm1, Or10q1, Or1n2, Or56a3, Padi4, Pank4, Pawr, Pcdh18, Pdgfra, Pdk3, Pdlim4, Pdxk, Pex6, Pgap1, Pkia, Plb1, Plk5, Plscr5, Polr1c,
Pou4f1, Ppargc1b, Ppil6, Ppp1r27, Ppp1r3a, Ppp1r3d, Prdx6, Prmt2, Prr18, Pygb, Rab9b, Rasa2, Rassf1, Rdh10, Renbp, Rfx7, Rgma, Rhbdd2, Rhbg, Riok1, Rpl27a, Rpl37a, Rpl4, Rps6, Rwdd2a,
Saxo2, Scgn, Sema3f, Sema6a, Septin12, Serpinf1, Sfn, Sh3yl1, Shc3, Sit1, Slc18a2, Slc1a6, Slc24a4, Slc25a41, Slc2a2, Slc6a11, Slc6a4, Slc8a3, Sox15, Spag5, Spata18, Spin4, Spink1, Spns3, Srd5a3,
Srebf1, Srfbp1, Srpk3, St3gal6, Stat6, Susd2, Tac2, Tbkbp1, Tcf7l2, Tdrd7, Tfcp2l1, Th, Tigd4, Tlcd2, Tm4sf1, Tm4sf20, Tmco1, Tmem190, Tmem212, Trabd, Trim21, Trim40, Trim66, Tspan6, Ttk,
Ttc12, Ttc16, Tuba1a, Tubgcp3, Twist2, Ubl4b, Urm1, Usp9x, Uts2r, Vapb, Vmo1, Vrtn, Vwa3a, Vwa5b2, Wwp2, Xylb, Zbtb11, Zbtb2, Zbtb7b, Zcchc12, Zfp354b, Zfp521, Zfp551, Zmym3, ZNF358,
ZNF773

Down-regulated or lower (300):
A3galt2, Aadacl4, Acsm3, Acy3, Adad2, Adamts7, Aldh16a1, Angel1, Ankar, Ankrd22, Apoa2, Apoc4, Apof, Arf6, Arhgap24, Arhgap30, Aspm, Atf6, Atp10a, Atp6v0a4, Atp6v1b1, Avpr2, B9d1, Bcl7c, Bdkrb2,
Bik, Blvrb, Bola3, Btg3, Btn1a1, C11ORF24, C16ORF93, C1ra, C20ORF24, C2cd4a, C2ORF47, C5ORF46, C6ORF201, C8a, C8ORF4, C8ORF74, Camp, Cavin2, Ccdc157, Ccdc70, Cd5, Cd7, Cdc37, Cdk20, Cdk5rap1,
Cep290, Cimap1d, Cldn14, Clip1, Cmpk1, Cntd1, Commd1, Cpxcr1, Cryba1, Crygd, Gip, Ctse, Cuzd1, Cyb5d2, Cyp2u1, Dcbld1, Ddah2, Dhx40, Diaph3, Dmrt2, Dnajb11, Dpep1, Dppa4, Dscc1, Duoxa2,
Dvl2, Ece1, Eif3b, Eif6, Elovl3, Enpep, Ercc3, Erich1, Etfdh, Exosc6, Fam110d, Fam53a, FAM90A1, Fam98a, Fbp2, Fbrs, Fbxl20, Fbxo48, Fgf5, Fkbp14, Foxr2, Fyb2, Galk1, Gata6, Get4,
Gins3, Gltpd2, Gpn2, Gpr143, Gprin2, Gstm4, Gtf3a, GZMH, Hars2, Heyl, Hmox1, Hoxc8, Igfn1, Il17rd, Itga6, Itga8, Itih2, Izumo1, Kcnrg, KIAA1324L, Klhl12, Krcc1, Krt24, Lap3, Lbr,
Lca5l, Lcmt2, Lcn12, Lcp2, Lenep, Lgr4, Lin54, LOC101928761, Lrrc30, Lrrc58, Lsm11, Luc7l, Lum, Lvrn, Manea, Gck, Mark2, Mcee, Mcrs1, Med7, Med9, Mettl5, Mettl6, Mknk2, Mlec,
Mmp19, Mmp20, Mnd1, Mocs3, Morc1, Mrpl12, Mrpl33, Msi1, Mtrf1l, Mylk4, Nmi, Mzf1, Nab1, Nanp, Nans, Nat8, Ncf1, Ncstn, Nfkb1, Nhej1, Niban1, Nlrp6, Nlrx1, Nmrk1, Nmt2,
Nol11, Nsmce1, Nxnl1, Oc90, Oca2, Olfml2b, Or2v2, Or4b1, Orc4, Otol1, Otop3, Pax2, Pcdhb15, Pcdhgb1, Pde6h, Pdzk1, Pdzk1ip1, Pggt1b, Pgm5, Pign, Pla2g15, Pla2g4b, Plekho2, Plin1, Pnpla1,
Poll, Polr3f, Ppef2, Ppfia2, Ppp1r9b, Prkd1, Prkd3, Procr, Proz, Prr15, Prx, Psmd10, Pudp, Rab2b, Rab32, Rabl3, Rapgef3, Rasl11b, Rbp1, Rcc1l, Rccd1, Reep4, Reep6, Retreg1, Rfc4,
Rftn2, Rhoh, Rilpl2, Ripply2, Rnf139, Rpain, Rpap2, Rpl18a, Rps6kb1, Rrp36, Rwdd4a, Scmh1, Sec16b, Septin6, Serpina6, Sftpa1, SI, Slc25a30, Slc25a45, Slc30a10, Slc39a6, Slc45a2, Slc75a1, SLFN12L, Smg5,
Sugt1, Sult1c2, Sycn, Sycp1, Sytl3, Sytl5, Tab2, Tdrd9, Tesk2, Tgm1, Thap7, Thoc1, Thrsp, Thyn1, Tln2, Tlr8, Tm6sf1, Tmem101, Tmem116, Tmprss6, Tnfrsf18, Tnnt2, Tor1a, Tprg1, Trim45,
Tspan31, TSSK1B, Tstd1, Ttc13, Ttc36, Ufsp1, UGT1A4, Umod, Uqcrq, Usp1, Vill, Vrk2, Wdr17, Xcr1, Xkr4, Yap1, Zc3h18, Zc3hc1, Zcchc24, Zdhhc18, Zdhhc19, Zfp672, Zfp800, Zic5, Zpbp

Gene list: m1AD (DM) part of periaqueductal gray
